Organism: Macaca mulatta
Source: Gene Ontology annotations
Aspect: biological process
Evidence codes: IEA electronic annotation

Genes annotated directly: involved in, IEA (4):
AKT1S1 CAV3 DEPTOR RHOA

GO term: negative regulation of cell size
Any process that reduces cell size.
Identifier: GO:0045792
Synonyms: down regulation of cell size; down-regulation of cell size; downregulation of cell size
Parent terms: is a regulation of cell size
